Organism: Homo sapiens
Source: ChEA3, ARCHS4 co-expression library
Content: the 300 genes whose expression follows the factor's most closely across public RNA-seq samples

Co-expressed genes (300):
WIPF1 ARHGAP30 ARHGAP45 HCLS1 GPSM3 AKNA LST1 RASGRP2 HLA-E DOCK8 RAC2 FERMT3 CORO1A WAS IKZF1 EVI2B DOCK2 CD37 FMNL1 MYO1F GRK2 STK10 ICAM3 PECAM1 PLCB2
PTPN6 LCP1 MBNL1 FAM78A ARRB2 PARVG LSP1 DOK3 RCSD1 LIMD2 SELL GMIP TXNIP ARHGAP4 FYB1 PIK3CD TGFB1 RAB37 MAX R3HDM4 ARHGEF1 GNAI2 LYN SMAP2 ABTB1
RIN3 LCP2 FGD3 CYTH4 LAPTM5 ITGB2 FGR MSN ATG16L2 UNC13D MNDA ADGRE5 JAML SIPA1 ARHGDIB TMC8 PTPRC CTSS CCND3 NCF4 SSH2 SYK GRK6 NFAM1 BIN2
RASAL3 ARHGAP25 CSK IL16 NCF2 MOB3A RASSF2 PPP1R18 INPP5D S1PR4 CFP RASA3 SASH3 LYL1 STAT6 TBC1D10C TLR8 SUN2 HCK ARAP1 DPEP2 PTPN18 KLF2 PADI4 GIMAP8
ACAP1 ADGRE3 DEF6 CARD8 P2RY13 HLA-B IL17RA HACD4 CCDC88B CD53 TNFRSF10C BTN3A1 RASGRP4 NBEAL2 TLN1 APBB1IP EFHD2 SIRPB2 BTK NCKAP1L SEMA4D MAP3K3 HLA-A SIRPB1 NCOA4
MYO1G CXCR2 LRRC25 DENND3 MFNG SPI1 SHKBP1 CYTH1 ALOX5 LILRA1 GRAP2 PSD4 P2RX1 ARHGAP27 PTK2B TRANK1 LILRB3 TAGLN2 VASP RIPOR2 ADAM8 FPR2 RGS19 VNN2 ITGAL
UBA7 IL6R LILRA2 ATP2A3 ARPC1B DYSF RASSF5 STAT5B FRAT1 YPEL3 ADCY7 FCN1 RGS14 PIK3CG PRKCD NADK CEACAM3 ZDHHC18 RPS6KA1 CLEC12A DAPP1 STXBP2 CXCR1 NFE2 LGALS9
CD93 PLEKHO1 RASSF3 GIMAP4 ETS1 GMFG THEMIS2 PTAFR PBXIP1 NHSL2 FPR1 GVINP1 TLR4 GIMAP6 TMEM140 TMEM154 SKAP2 RHOG RNF166 HCG27 MXD1 MPEG1 ARRB1 LDLRAP1 KLF13
TSPAN32 TBXAS1 XPO6 ITGA4 RGS18 FGL2 ADGRE1 PROK2 NCF1B GLT1D1 HLA-C TLR1 FES ZYX NLRC4 TNFRSF1B NCF1C PREX1 EMB STK40 FCGR3A SPN NCF1 SH3BP1 IFITM2
PTGS1 KCNE3 CPPED1 PTPRJ ITM2B CLEC7A LILRB2 TCIRG1 FCGR3B HRH2 ADGRG3 LRCH4 DENND1C CCDC69 LILRA6 SIGLEC5 TRAF3IP3 TMC6 PPM1F P2RY8 PSTPIP1 GCA SEC14L1 MCL1 ICAM2
CAVIN2 RGS10 CR1 ELF4 IRF2 AOAH ITGA2B SIGLEC14 OAZ1 NLRC3 SELPLG LIMS1 CYBA SLC12A9 MAP4K2 SLC12A6 DOCK11 CXCR2P1 DOK2 PRAM1 DBNL TRIM22 NRROS GP1BA TAGAP
SNAP23 TUBB1 CCDC88C ABCA7 OSTF1 SORL1 GIMAP1-GIMAP5 SELP TLR6 FLOT2 FFAR2 ELF1 HK3 MMP25 MAPK14 GLIPR2 FRAT2 CSF3R VAV1 LRRK2 TYK2 ABHD17A MEFV FAM157A ZAP70

Transcription factor: FLI1 (Fli-1 proto-oncogene, ETS transcription factor)
